Organism: Rattus norvegicus
Source: Alliance of Genome Resources disease annotations
Evidence codes: IEA electronic annotation

Associated genes (1):
- Acads: implicated via orthology, IEA based on ACADS (Hsa), Acads (Mmu)

Disease: short chain acyl-CoA dehydrogenase deficiency
A lipid metabolism disorder that is characterized by deficiency of the enzyme short chain acyl-CoA dehydrogenase that results in the inability to convert short chain fatty acids.
Identifier: DOID:0080154
Synonyms: ACADSD; ACADS deficiency; Acyl-Coa dehydrogenase, short-chain, deficiency of; Deficiency of Butyryl-Coa Dehydrogenase; Lipid-Storage Myopathy Secondary to Short-Chain Acyl-Coa Dehydrogenase Deficiency; SCADD
Parent terms: is a lipid metabolism disorder
